positive regulation of organ growth
Gallus gallus, Gene Ontology annotations

Any process that activates or increases the frequency, rate or extent of growth of an organ of an organism.

Identifier: GO:0046622
Parent terms: is a regulation of organ growth; is a positive regulation of developmental growth; is a positive regulation of multicellular organismal process
Regulates: positively regulates organ growth
Child terms with annotated genes: positive regulation of heart growth (14)
Aspect: biological process
Evidence codes: IEA electronic annotation

Genes annotated directly (2):
- IGF2 (insulin like growth factor 2): involved in, IEA
- SMO (smoothened, frizzled class receptor): involved in, IEA

Further genes annotated to more specific terms (14):
- ACACB (acetyl-CoA carboxylase beta)
- BMP10 (bone morphogenetic protein 10)
- BMPR1A (bone morphogenetic protein receptor type 1A)
- ERBB4 (erb-b2 receptor tyrosine kinase 4)
- GLI1 (GLI family zinc finger 1)
- IGF1 (insulin like growth factor 1)
- NOTCH1 (notch 1)
- PIM1 (Pim-1 proto-oncogene, serine/threonine kinase)
- PROX1 (prospero homeobox 1)
- RBPJ (recombination signal binding protein for immunoglobulin kappa J region)
- TBX2 (T-box transcription factor 2)
- TBX20 (T-box 20)
- YAP1 (Yes associated protein 1)
- ZFPM2 (zinc finger protein, FOG family member 2)
